RASA1
Homo sapiens, miEAA, NPInter mature

microRNAs (151):
hsa-miR-622 hsa-miR-520c-3p hsa-miR-30a-3p hsa-miR-432-3p hsa-miR-567 hsa-miR-302c-3p hsa-miR-144-3p hsa-miR-499a-3p hsa-miR-924 hsa-miR-570-3p hsa-miR-20b-3p hsa-miR-1264 hsa-miR-421 hsa-miR-146b-3p hsa-miR-548j-5p hsa-miR-22-3p hsa-miR-323a-3p hsa-miR-4295 hsa-miR-548t-5p hsa-miR-603 hsa-miR-3065-3p hsa-miR-93-3p hsa-miR-3147 hsa-miR-498-5p hsa-miR-21-3p
hsa-miR-4272 hsa-miR-520a-3p hsa-miR-520f-3p hsa-miR-342-3p hsa-miR-377-3p hsa-miR-302e hsa-miR-133a-3p hsa-miR-206 hsa-miR-3140-3p hsa-miR-644a hsa-miR-590-3p hsa-miR-183-3p hsa-miR-595 hsa-miR-496 hsa-miR-4259 hsa-miR-494-3p hsa-miR-106b-3p hsa-miR-1290 hsa-miR-30d-3p hsa-miR-7-2-3p hsa-miR-106a-3p hsa-miR-3163 hsa-miR-548i hsa-miR-96-3p hsa-miR-182-3p
hsa-miR-548h-5p hsa-miR-509-3p hsa-miR-3158-3p hsa-miR-7-1-3p hsa-miR-217-5p hsa-miR-514b-3p hsa-miR-520e-3p hsa-miR-373-3p hsa-miR-153-3p hsa-miR-30b-3p hsa-miR-500a-3p hsa-miR-922 hsa-miR-454-3p hsa-miR-487a-3p hsa-miR-524-3p hsa-miR-589-3p hsa-miR-142-3p hsa-miR-302d-3p hsa-miR-606 hsa-miR-577 hsa-miR-514a-3p hsa-miR-559 hsa-miR-302a-3p hsa-miR-302b-3p hsa-miR-501-3p
hsa-miR-520b-3p hsa-miR-648 hsa-miR-1246 hsa-miR-380-3p hsa-miR-3143 hsa-miR-586 hsa-miR-1282 hsa-miR-519d-3p hsa-miR-548b-3p hsa-miR-505-3p hsa-miR-30c-1-3p hsa-miR-17-3p hsa-miR-548f-3p hsa-miR-495-3p hsa-miR-330-3p hsa-miR-3156-5p hsa-miR-141-3p hsa-miR-181a-3p hsa-miR-301a-3p hsa-miR-548d-3p hsa-miR-4257 hsa-miR-517-5p hsa-miR-19a-3p hsa-miR-146a-3p hsa-miR-133b
hsa-miR-891b hsa-miR-548w hsa-miR-488-3p hsa-miR-130a-3p hsa-miR-1271-5p hsa-miR-512-3p hsa-miR-509-3-5p hsa-miR-548a-3p hsa-miR-301b-3p hsa-miR-582-3p hsa-miR-1-3p hsa-miR-4315 hsa-miR-665 hsa-miR-129-2-3p hsa-miR-3128 hsa-miR-5688 hsa-miR-526b-3p hsa-miR-33a-3p hsa-miR-181c-3p hsa-miR-372-3p hsa-miR-335-3p hsa-miR-548e-3p hsa-miR-1243 hsa-miR-371a-3p hsa-miR-20a-3p
hsa-miR-32-3p hsa-miR-212-3p hsa-miR-1305 hsa-miR-448 hsa-miR-1226-3p hsa-miR-643 hsa-miR-513b-5p hsa-miR-145-3p hsa-miR-130b-3p hsa-miR-548c-3p hsa-miR-154-3p hsa-miR-19b-1-5p hsa-miR-24-2-5p hsa-miR-520d-3p hsa-miR-548g-3p hsa-miR-607 hsa-miR-33b-3p hsa-miR-132-3p hsa-miR-3145-3p hsa-miR-613 hsa-miR-31-3p hsa-miR-548a-5p hsa-miR-28-3p hsa-miR-30e-3p hsa-miR-218-1-3p
hsa-miR-573
